Organism: Homo sapiens
Source: miEAA, GO Annotations indirect mature

microRNAs (40):
hsa-miR-1273c hsa-miR-1236-3p hsa-miR-4469 hsa-miR-5586-5p hsa-miR-4267 hsa-miR-3194-3p hsa-miR-6780b-3p hsa-miR-6512-3p hsa-miR-1470 hsa-miR-6887-3p hsa-miR-2276-5p hsa-miR-6892-3p hsa-miR-124-3p hsa-miR-5001-3p hsa-miR-6747-3p hsa-miR-1292-3p hsa-miR-222-3p hsa-miR-2682-3p hsa-miR-6865-3p hsa-miR-508-5p hsa-miR-186-3p hsa-miR-3657 hsa-miR-642a-5p hsa-miR-592 hsa-miR-623
hsa-miR-6781-3p hsa-miR-6778-3p hsa-miR-4669 hsa-miR-4667-3p hsa-miR-766-3p hsa-miR-877-3p hsa-miR-4699-3p hsa-miR-4780 hsa-miR-375-3p hsa-miR-6720-5p hsa-miR-581 hsa-miR-548av-3p hsa-miR-383-3p hsa-miR-3159 hsa-miR-6849-3p

microRNA set: UDP-galactose transmembrane transporter activity (GO:0005459)
